Transcription factor: ZNF888 (zinc finger protein 888)
Species: Homo sapiens
Database: ChEA3, GTEx co-expression library
Content: the 300 genes whose expression follows the factor's most closely across GTEx samples

Co-expressed genes (300):
ZNF468, ZNF813, ZNF816, SLX4IP, ZNF845, ZNF28, ZNF215, PMM2, MGAT2, FAM120A, ALG10B, SEC23IP, COPB1, TMX1, RASSF6, EIF3D, ZNF765, ALG10, CHAMP1, BORA, RAD50, TMEM87B, DARS2, TMPO, COPB2,
NPM1, QTRT2, SRP72, AP3M1, NOB1, EIF2S3, ALDH18A1, STT3A, SLC39A9, TM9SF3, PGBD4, HEATR1, TRIM56, SND1, FANCF, APEX1, NIPA2, NDC1, FAM24B, CDK6, HNRNPF, ALG11, CREB3L1, KLHL9, BRCA2,
ASCC3, TGFBRAP1, P4HB, ZNF852, UMPS, ATP8B1, DDOST, SLC35B3, GDI2, SMIM15, POMK, CHEK1, SLC25A5, PRRC1, SLC30A5, FANCB, TMEM161B, NUP50, INTS14, LRRC59, NONO, PARP4, PDCD2, RPLP0, ELOA,
CD164, SLC35B2, KRTCAP3, AQR, TIMCC, RSPRY1, SLC1A5, DBR1, ZNF69, COPG1, PIGM, ZBED4, EPRS1, PLPP6, POP1, GANAB, POLH, PRKDC, TARS1, RARS1, CD2AP, ARCN1, ALG1, GLB1, ZNF724,
RPSA, MKI67, SLC30A6, PI4K2B, EIF3M, HDAC1, MIS18BP1, NRAS, MED1, UGGT1, TMED9, PDS5A, PYCR1, PSMD5, ERCC6L, UTP14A, FBXO5, PRMT6, PRPF40A, SH2D4A, RFT1, RPS2, PPCS, POLE2, NCAPD2,
GPR39, DHX15, TM9SF2, MIR17HG, SLC10A7, GSR, ARSD, TTF2, DDX18, SRSF10, SEC61A1, MRE11, CYB5R5, DPP3, ZNF625, YIPF5, SPTY2D1, EIF3A, HPS6, STIL, SSR1, PFAS, TRAM1, C9orf152, GART,
XRCC5, RFC5, TMED2, KIF14, LINC00449, ANAPC1, CENPI, BCL2L2-PABPN1, TAF2, ILDR1, PDIA6, GALNT7, NEIL3, ASPM, GOLPH3L, MOGS, THOC2, LNCTAM34A, NUP37, N4BP2, TM9SF1, GMPPB, PRR11, NUP205, ECT2,
SSRP1, PCNA, BEND3, SLC25A6, TOP1, MIR34AHG, IARS1, WDR36, NOPCHAP1, CASP6, ZNF669, FBXO22, ETAA1, UBE2Z, CCNG1, NIP7, SMC4, VIRMA, BAIAP2L1, SPC25, ARHGAP18, E2F7, SMCR8, ESCO2, TMEM131,
SYNCRIP, GTF3C3, NAT1, MTERF1, ARHGAP11A, RAD18, CORO1B, CENPE, ZNF670-ZNF695, TOPBP1, PIGN, POLQ, TAF1A, IGF2BP3, NUCLEOLIN, KIF20B, LSM8, ZC3HAV1L, ZNF587, RFC1, SNRPE, CDK4, MNX1-AS1, KIF4A, CENPK,
KTI12, DHX33, LRBA, BCDIN3D, ZNF224, ABCE1, GTF2H2C, ZNF26, ZNF701, EXO1, LRRK1, PIGO, FAF2, FAAP24, CENPA, BUB3, METTL18, LIPH, WDR76, FAM111A-DT, SAAL1, ERP29, SGO1, ERP44, CASP3,
XRCC2, M6PR, ZNF557, LASP1, FAM111B, EDEM1, THG1L, CANT1, TRAF4, WDHD1, QARS, GNL3, NOA1, SMC2, GINS4, SET, ALG2, OGFRP1, VANGL1, GALNT4, LDAH, EIF2A, ZNF66, ZNF699, DKC1,
RFC3, MELK, BIRC6, SEC24A, KIF23, ZNF45, OAZ2, PRR15L, MASTL, PRIM2, RAD51AP1, G3BP1, TNFRSF10B, EEF1B2, ZNF90, UTP3, SHMT2, MCM3, KIF11, CYP51A1, HPDL, MTDH, ZNF264, AP3B1, OS9
